muscle cell of abdominal 4 dorsal oblique muscle 4
Drosophila melanogaster, FlyBase phenotype annotations (phenotypic class, or the anatomical structure affected)

Any muscle cell (FBbt:00005074) that is part of some abdominal 4 dorsal oblique muscle 4 (FBbt:00058600).

Identifier: FBbt:00000787
Synonyms: A4 DO4 cell
Parent terms: is a muscle cell of A1-7 dorsal oblique muscle 4; is a abdominal 4 dorsal oblique muscle cell; part of abdominal 4 dorsal oblique muscle 4

Genes whose perturbation gives this phenotype (2):
- rho (rhomboid): rho<5> PMID:2110920
- insc (inscuteable): insc<P8> PMID:7615665
